# detection of mechanical stimulus involved in equilibrioception (GO:0050973)

Organism: Mus musculus
Source: miEAA, GO Annotations indirect mature

microRNAs (16):
mmu-miR-134-5p, mmu-miR-138-5p, mmu-miR-200c-3p, mmu-miR-212-5p, mmu-miR-21a-5p, mmu-miR-223-3p, mmu-miR-29b-3p, mmu-miR-329-3p, mmu-miR-362-3p, mmu-miR-466f-3p, mmu-miR-466i-3p, mmu-miR-467f, mmu-miR-471-3p, mmu-miR-488-3p, mmu-miR-669m-3p, mmu-miR-709
